Organism: Homo sapiens
Source: Harmonizome dataset GO Cellular Component Annotations 2015
Set type: cellular component

Genes (21):
ATP5F1A, ATP5F1B, ATP5F1C, ATP5F1D, ATP5F1E, ATP5IF1, ATP5MC1, ATP5MC2, ATP5MC3, ATP5ME, ATP5MF, ATP5MG, ATP5MJ, ATP5MK, ATP5PB, ATP5PD, ATP5PF, ATP5PO, MT-ATP6, MT-ATP8, PPIF

Gene list: proton-transporting atp synthase complex
A proton-transporting two-sector ATPase complex that catalyzes the phosphorylation of ADP to ATP during oxidative phosphorylation. The complex comprises a membrane sector (F0) that carries out proton transport and a cytoplasmic compartment sector (F1) that catalyzes ATP synthesis by a rotational mechanism; the extramembrane sector (containing 3 a and 3 b subunits) is connected via the d-subunit to the membrane sector by several smaller subunits. Within this complex, the g and e subunits and the 9-12 c subunits rotate by consecutive 120 degree angles and perform parts of ATP synthesis. This movement is driven by the hydrogen ion electrochemical potential gradient. (Gene Ontology, GO_0045259)
Link: http://amigo.geneontology.org/amigo/term/GO:0045259
